Organism: Caenorhabditis elegans
Source: WormEnrichr library RNAi Phenotypes WormBase 2018
Set type: genes associated with a phenotype

Genes (422):
aaim-1, abhd-5.2, acbp-1, acdh-8, acl-12, acp-5, acs-1, acs-10, acs-19, acy-3, aex-5, alg-3, alg-4, amdh-1, apb-3, apm-3, B0034.2, B0041.5, B0041.8, B0207.9, B0218.5, B0310.1, B0554.7, bath-29, bath-30,
bbln-1, best-8, bud-31, C01G6.9, C05E11.2, C06A1.3, C06A6.2, C14A4.12, C14A6.6, C16A11.3, C17C3.1, C17G10.7, C18E9.5, C23H3.2, C29H12.6, C30G4.4, C31H2.3, C32D5.11, C38C10.3, C46H11.2, C54G7.1, C56E10.3, C56E6.4, cdf-1, ceh-60,
ceh-81, ceh-89, cel-1, cept-2, cest-26, che-7, ckb-1, clec-97, clec-98, clip-1, clp-2, cnt-1, cogc-4, crls-1, ctsa-1.2, cuc-1, cyp-29A2, cyp-35A2, cyp-35A3, cyp-35A4, cyp-35A5, cyp-35B1, cyp-35B2, cyp-35B3, daf-12,
daf-16, daf-18, daf-2, daf-3, daf-5, decr-1.2, decr-1.3, deps-1, dhhc-13, dod-19, dod-20, dpy-1, ech-1.1, ech-1.2, eef-1B.2, egas-3, egg-2, eif-2Bdelta, eif-3.B, elo-2, enpl-1, epn-1, erp-44.1, F08D12.4, F08G2.7,
F10A3.11, F12A10.8, F13B6.1, F13E6.1, F19G12.2, F21D5.5, F21H12.3, F22E5.1, F23F1.6, F23H11.5, F27C1.4, F29B9.11, F36A2.2, F36H12.17, F37B12.3, F38E9.4, F40D4.13, F41C6.6, F42H10.6, F45E4.6, F46F5.10, F52B11.2, F52C6.12, F52C6.2, F54C9.9,
F54F7.2, F54H5.3, F55B11.4, F55C12.19, F56A8.5, F57B9.3, F58F9.1, F58G1.3, F58H1.6, F59E11.5, fasn-1, fat-2, fat-6, fat-7, fbxb-70, fbxc-48, fcmt-1, frh-1, gakh-1, gclm-1, glb-16, gldi-3, glf-1, glo-3, glo-4,
gpch-1, gpd-1, gpd-2, gpd-3, gpd-4, gst-9, gtnt-34, gtnt-45, gtnt-8, H09F14.1, H25K10.1, H27A22.1, hhat-2, his-10, his-14, his-18, his-26, his-31, his-46, his-5, his-56, his-64, his-67, hlh-30, hmgr-1,
hpo-11, hprt-1, hrpu-1, hsr-9, hst-3.1, idpp-1, ife-2, ifg-1, ikke-1, inf-1, ints-4, inx-14, inx-8, inx-9, irg-8, irld-6, irld-64, jbts-14, K02D3.2, K02E7.11, K05F1.6, K09H11.15, K12D12.4, kat-1, kel-1,
klp-18, kvs-2, kynu-1, lact-3, lagr-1, let-765, lgc-32, lido-18, lipl-3, lipl-5, lips-8, lmd-2, lnp-1, lpd-3, lpin-1, M01A8.1, M57.2, M70.2, madf-4, mai-1, maph-1.1, marc-2, math-46, mcm-3AP, mdt-15,
mgl-3, mig-15, mre-11, msp-152, msp-31, msp-32, msp-33, msp-40, msp-45, msp-49, msp-50, msp-51, msp-64, msp-79, nac-2, nas-18, ncx-8, nhr-140, nhr-242, nhr-25, nhr-88, nhx-2, nkat-1, npax-4, npp-8,
nspg-3, ntl-2.1, oac-50, oac-53, obr-2, odr-8, pck-3, pdp-1, pept-1, pes-7, pgp-2, phb-1, phb-2, plag-15, pnk-1, poml-2, pqbp-1.1, pqn-72, prk-2, pro-2, prx-5, psa-3, ptc-1, ptc-2, ptp-4A2,
ptr-3, R03H10.4, R05H11.1, R07B7.9, R160.10, R160.4, rab-5, rab-7, rabr-3, rabr-4, rbg-3, ref-2, rege-1, rga-5, ribo-1, ric-3, rict-1, riok-1, rpia-1, rps-11, rps-3, rps-8, rsp-7, sams-3, sams-4,
sams-5, sbp-1, scl-9, sdz-30, sft-4, simr-1, slc-17.7, slc-25A18.1, slc-30A9, slcf-1, smu-2, snb-6, snu-23, spe-5, spig-14, spin-1, spp-5, sptl-1, sptl-2, sra-30, srbc-75, srbc-76, srd-45, sre-52, srh-222,
srh-223, srh-291, srh-297, srj-33, srt-30, sru-19, srw-145, srx-44, srx-47, srx-96, srxa-15, str-108, str-111, str-158, str-172, str-222, str-47, str-90, T02H6.4, T02H6.7, T03E6.8, T05C12.1, T06H11.2, T09B4.8, T10C6.10,
T10D4.1, T10D4.14, T10E9.6, T11F9.10, T13F2.6, T19D2.3, T19D7.7, T21C9.11, T23E1.1, T23F11.4, T26E4.10, T26E4.9, T27A8.4, T27E4.7, taco-1, tag-234, tars-1, tax-6, tba-7, tbc-18, tkr-1, tnt-3, tomm-7, tpp-2, trr-1,
tsr-2, ubc-24, unc-40, unc-62, unc-93, unc-96, unc-97, uso-1, utp-14, vha-6, vps-15, vps-24, vps-39, vps-54, W03C9.5, W05E10.2, W09G3.1, W09G3.6, wdr-83, wee-1.3, wwp-1, Y105C5B.15, Y105C5B.3, Y24D9A.6, Y27F2A.6,
Y32F6A.4, Y37D8A.8, Y38E10A.2, Y38E10A.3, Y38H8A.7, Y41D4A.6, Y48C3A.1, Y50E8A.12, Y51H7BR.8, Y54G11A.9, Y57A10A.14, Y57A10A.27, Y65B4BL.7, Y71H2B.8, Y73B6BL.289, zgpa-1, zipt-9, ZK1290.1, ZK154.4, ZK593.3, ZK909.3, ztf-27

Gene list: fat content reduced WBPhenotype:0001183
